GO term: FMN adenylyltransferase activity
Species: Macaca mulatta
Database: Gene Ontology annotations
Description: Catalysis of the reaction: ATP + FMN = diphosphate + FAD.
Identifier: GO:0003919
Synonyms: ATP:FMN adenylyltransferase activity
Parent terms: is a adenylyltransferase activity
Aspect: molecular function
Evidence codes: IBA biological aspect of ancestor; IEA electronic annotation

Genes annotated directly (1):
- FLAD1 (flavin adenine dinucleotide synthetase 1): enables, IEA; IBA
